HSFB3 binding targets
Arabidopsis thaliana, Plant Cistrome DAP-seq (O'Malley et al. 2016)

Family: HSF
Product: heat shock transcription factor B3
GEO sample: GSM1925354
Assay: DAP-seq on native, methylated leaf genomic DNA
Peaks: 136
Target rule: peak summit from 1,000 bp upstream to 200 bp downstream of the gene start

Genes with a peak near their start (32):
PBD2, AT4G08270, AT3G53910, SKIP3, AT5G09910, AT3G41762, EMB2107, AT2G24680, AT3G02500, AT2G08986, AT3G50620, AT1G04645, AT3G46730, ATX1, MYBR1, AT3G05327, AT4G18450, PGM, AT3G41979, AT2G47950, AT2G01023, AT5G04030, AT3G48400, AT3G48900, AT5G42740,
ATAF1, AT3G41761, SDP1, AT4G12240, AT5G23510, AT1G29420, AT3G47070
